# mmu-miR-466a-3p

Organism: Mus musculus
Source: DIANA-TarBase v9

Targets supported by HITS-CLIP (1):
Tgfbr1

Targets supported by Microarrays (7):
Clu Sbno1 Ccnd2 Pi4k2b Ccl2 Ephb3 Macc1
